Baralle-Macken Syndrome
Rattus norvegicus, Rat Genome Database disease ontology annotations

Identifier: DOID:9005123
Synonyms: BARMACS; neurodevelopmental disorder with cataracts and variable microcephaly
Parent terms: is a microcephaly; is a syndrome; is a cataract; is a Neurodevelopmental Disorders
Evidence codes: ISO sequence orthology

Genes annotated directly (1):
- Copb1 (coat protein complex I subunit beta 1): ISO from OMIM; ISO from ClinVar PMID:25741868
